Gene list: Filamin/ABP280 repeat
Species: Homo sapiens
Database: Harmonizome dataset InterPro Predicted Protein Domain Annotations
Link: https://www.ebi.ac.uk/interpro/entry/IPR001298
Set type: protein domain
Association: protein-protein domain associations by sequence similarity to domain signatures
Measurement: association by computational motif search

Genes (10):
TRIM71 TRIM45 POGLUT2 POGLUT3 FLNC FLNA FLNB TRIM3 AREL1 TRIM2
